Anterolateral visual area, layer 5
Mus musculus, Enrichr library Allen Brain Atlas

Set type: genes expressed above or below the brain average in a brain structure
Resource: http://www.brain-map.org/

Up-regulated or higher (301):
Nudt14, Tfpt, Bloc1s1, Spmap2, OR5J2, Uchl5, Bmal2, Tbc1d19, Adam19, Boll, Ubr7, Spire1, Ascc1, Slc72a1, Rps27a, Ccdc138, Pabpn1l, Washc3, Nr4a1, Mphosph6, Wdr33, Samd7, Trpm6, Alg6, Yju2,
Gosr1, Per1, Hif1an, Nras, Rhbdf1, Lhfpl1, Mael, Nhlrc3, Dennd5b, Egr2, Tmem97, Zc3h14, Susd3, Cytl1, Kcnn4, Myo9b, Stom, Fbxo41, Esrp1, Smg7, Ralbp1, Cpa5, Fancg, Stub1, Sfmbt1,
Lima1, Casp7, Bpifb3, Agmat, Strc, Hic1, Arl11, Adrm1, E2f3, Thnsl2, Mmgt1, Polr1h, Gpam, Slamf6, Ifitm5, Spag6, Tut7, Irx6, Dcbld2, Irgq, Sytl2, Gmeb1, Ppp1r15b, Acvr1b, Myl4,
Dusp3, Vrtn, Trpt1, Hmgcr, Tgfb3, Slc10a7, Dnajc21, ZNF205, Wnt3a, Tmem86a, Glod4, Cenph, Akirin1, Jsrp1, Meaf6, Or13a1, Hand1, Kcnh5, Rpa2, Pdlim1, Cables1, Tut1, Thap2, Dtwd1, Eed,
Rom1, Insm2, ZNF790, Nos3, Ptrh1, Spry1, Pex11a, Dusp9, Tpt1, Cdt1, Per2, Prr3, Slc9a4, Slx4, Kat14, Pcdh7, Cdc26, Slc30a4, Tmem240, Hint2, Cav2, Nectin3, Ptpn23, ZNF648, Mocos,
Tnpo3, Efhd2, Tent2, Nt5c, Timm22, KIAA1715, Gtse1, Ubiad1, Ash1l, Clk3, Txndc15, Snx24, Mkln1, Zfp560, Septin1, Abca3, Uvrag, Cntn3, Sp4, Lcn12, Trpc4ap, Tnnt3, Apbb1, Mthfsd, Ep300,
Adgrf2, Drc4, Fam76a, Clec4f, Snrnp35, Fbrs, C7ORF25, Satb1, Gsc2, Bbip1, Slc1a5, Cpped1, Timm8b, Siglecg, Hspa12b, Lpcat3, Pop4, Ssr4, Hs6st3, Ros1, Mfsd2a, Camk1g, H2az2, Stag2, Slc35a4,
Tfdp1, ZNF280B, Yipf3, Uhrf2, Brd7, Dnase2b, Foxn2, Dab2ip, Plaur, Glis1, Ptx3, Prpf39, Adamts9, Acbd6, Dbt, C17ORF59, Atf7, Jdp2, Sorcs1, Fhip1b, Exosc2, Sh3bp1, Habp4, Mical1, Arnt,
Dpy30, Pcdha10, Cnpy4, Lrwd1, Ptrh2, Atp1a1, Eif2ak3, Lrriq4, Ammecr1l, Tmem11, Abhd14b, Opn4, Ppid, Cep55, Pim3, Dnlz, Polr3h, Psma5, Lrrc25, A2ml1, Wnt9a, Slc35b3, Ascl2, Rrm2, Mrgprx2,
Mrps6, Dym, Mixl1, Ppm1b, Spats2l, Usp10, Lysmd4, Cux2, Alox12, Arl8b, Nudcd3, Dusp26, Ssu72, Vkorc1l1, Afap1l1, Tead2, Syt13, Efna1, Cacna1b, Ferry3, Gmpr2, Mindy4, Bysl, Gal3st1, Gpa33,
Ferd3l, Taf9, Alpk1, Thbs4, Zfp655, Rcan1, Zfp428, Cldn9, Lyar, Gca, Snx5, Xab2, Tmub2, Raver1, Pik3r5, Hrh2, LOC100129924, Mapk9, Entpd1, Timm44, Llgl2, Gpr21, Patz1, Rnf214, Aire,
Ints3, KIAA1462, Larp1, Slf1, Klhl20, Atp1b4, Prkx, Apbb1ip, Setd1a, MORC2, Safb, Sfrp4, Arid4b, Ptn, Ccdc86, Scn11a, C9ORF40, Wdfy4, Zfp598, Fgf9, Fadd, Ppp1r10, Ubl5, Zfyve16, Pcdhgb6,
Zfp281

Down-regulated or lower (300):
Aamp, Abcg2, Abhd4, Acot8, Actl7b, Adgre5, Adh7, Ahcyl2, Aldh1l1, Aldh1l2, Alg9, Amdhd2, Ankrd22, Ano1, Apoa2, APOBEC3B, Apool, Arl14, Art4, Asb1, Aspn, Atic, Atpsckmt, Axin1, Axl,
B3gnt8, Bambi, Bche, Bcs1l, Btd, C10ORF10, C10ORF11, C14ORF37, C15ORF26, C16ORF52, C1galt1, C1ql2, C2ORF70, C3ORF52, C8ORF37, Cacna1c, Camp, Capn9, Cbx5, Ccdc106, Ccno, Cd177, Cd247, Cd320, Cdca5,
Cdh23, Cdk5r1, Cdkal1, Cela1, Cep57l1, Cep63, Chaf1a, Chd7, Chpt1, CLCA4, Cldn12, Cmklr2, Cmpk2, Cmtm5, Cmtm8, Col8a2, Coq7, Ctss, Cyb561d2, Dcaf10, Decr1, Dhrs7c, Dlk1, Dnajb4, Dock8,
Dppa4, Dtd1, Eddm3b, Efemp2, Elovl3, Enkur, Enox2, Entpd2, Eras, Erich1, Erlin2, Etaa1, Exoc6, Exosc3, FAM127A, Fastkd3, Fbln1, Fcgr2b, Fgf20, Fgfr1, Fign, Fkbp9, Flt1, Foxd4, Frrs1,
Fstl1, Fut7, Fxyd4, G3bp1, Galm, Get1, Gjb5, Gli1, Gmds, Gnai3, Golgb1, Gp1ba, Gpat3, Gpr101, Gpr139, Gpx2, Grk2, Guca1a, H1f8, Hacl1, Haus4, Heatr6, Hdc, Hhat, Higd1a,
Hook3, Hopx, Hoxd10, Htr2c, Ift52, Il17rc, Impg2, Inhbc, Iqcf1, Islr, Itih3, Itih5, Jmjd8, Kcne4, Kcnh2, Kcnh8, Kcnj16, Kcnq1, Kctd9, Kif12, Klhl34, Kyat1, Lca5l, Nrl, Ldlr,
Lhfpl3, Lingo4, Lrba, Lrch4, Lrig1, Macrod1, Mageh1, Ebf3, Med27, Med31, Megf11, Mep1b, Mfng, Mgam, Mia2, Mitf, Mrpl32, Ms4a7, Msto1, Mtm1, Mtss1, Myl12b, Naa30, Nadsyn1, Nanos3,
Nans, Nat1, Nek5, Nfil3, Nodal, Nt5c3, Nup93, Nutf2, Odad4, Or13g1, Or52j3, Orai1, Ostc, Ovca2, P2rx5, Pabpc4, Pah, Palb2, Pard6g, Parp12, Pcbd1, Pcdhb2, Pdcl2, Pdgfd, Pdgfrl,
Pdk4, Pgm1, Pkia, Pknox1, Pla2g4a, Pld5, Plekhn1, Plin3, Pnp, Polr2b, Polr3e, Pphln1, Ppp2r2b, Ppp4c, Prkab1, Prr5l, Psmg2, Pttg1ip, Pwwp3a, Rab13, Rab39a, Rbak, Rbm27, Rbp3, Rcbtb2,
Rec8, Rnf216, Ropn1l, Sbno2, Sdc4, Sema7a, Serp1, Serpinf1, Wbp4, Sfr1, Sgpp1, Sh3bp5, Shroom1, Slamf7, Slc12a8, Slc16a4, Slc22a12, Slc23a3, Slc25a24, Slc34a1, Slc35a3, Slc35f2, Slc39a12, Slc5a3, Slc9a8,
Smtn, Spag1, Srprb, Stbd1, Steap3, STRA13, Styxl1, Suv39h2, Tas1r3, TAS2R16, Tcf19, Tcf7l1, Tcl1, Tex261, Tfap2e, Them5, Thumpd1, Timcc, TMEM110-MUSTN1, Tmem160, Tmem176a, Tmem185b, Tmprss6, Tmub1, Tnfsf15,
Tnip3, Tpo, Trim31, Trim9, Trnt1, Tsr2, TSSK1B, Txnip, Ublcp1, Ufc1, Usp50, Vav1, Vgll1, Vps13c, Vps50, Wdr86, Wnt7a, Yars1, Ythdf2, Zbp1, Zbtb5, Zfhx3, Zfp182, Zfp503, Zng1
